# positive regulation of peroxisome proliferator activated receptor signaling pathway

Organism: Mus musculus
Source: Gene Ontology annotations
Aspect: biological process
Evidence codes: IDA direct assay; IEA electronic annotation; IMP mutant phenotype; ISO sequence orthology; ISS sequence or structural similarity

Any process that activates or increases the frequency, rate or extent of the peroxisome proliferator activated receptor signaling pathway.

Genes annotated directly (11):
- Alox8 (arachidonate 8-lipoxygenase): involved in, IMP PMID:10965849
- Asxl2 (ASXL transcriptional regulator 2): involved in, ISS; ISO
- Bmp2 (bone morphogenetic protein 2): acts upstream of or within, ISO
- Cited2 (Cbp/p300-interacting transactivator, with Glu/Asp-rich carboxy-terminal domain, 2): involved in, ISS; IEA; ISO
- Fabp5 (fatty acid binding protein 5, epidermal): involved in, IMP PMID:17512406
- Gps2 (G protein pathway suppressor 2): involved in, IDA PMID:24953653
- Jund (jun D proto-oncogene, AP-1 transcription factor subunit): involved in, ISO; IEA
- Lep (leptin): involved in, ISO; IEA
- Lmo3 (LIM domain only 3): involved in, ISO
- Ptgis (prostaglandin I2 (prostacyclin) synthase): involved in, ISS; IEA; ISO
- Stard10 (StAR related lipid transfer domain containing 10): acts upstream of or within, IMP (occurs in liver) PMID:23200860

Identifier: GO:0035360
Synonyms: positive regulation of peroxisome proliferator activated receptor signalling pathway; positive regulation of peroxisome proliferator-activated receptor signaling pathway; positive regulation of PPAR signaling pathway
Parent terms: is a regulation of peroxisome proliferator activated receptor signaling pathway; is a positive regulation of intracellular signal transduction
Regulates: positively regulates peroxisome proliferator activated receptor signaling pathway
